Organism: Xenopus tropicalis
Source: Alliance of Genome Resources disease annotations
Evidence codes: IEA electronic annotation

Associated genes (1):
- elac2 (elaC ribonuclease Z 2): implicated via orthology, IEA based on ELAC2 (Hsa), RNaseZ (Dme)

Disease: combined oxidative phosphorylation deficiency 17
A combined oxidative phosphorylation deficiency characterized by onset in the first years of life of severe hypertrophic cardiomyopathy that has material basis in homozygous or compound heterozygous mutation in the ELAC2 gene on chromosome 17p12.
Identifier: DOID:0111496
Synonyms: COMBINED OXIDATIVE PHOSPHORYLATION DEFECT TYPE 17; COXPD17
Parent terms: is a autosomal recessive disease; is a combined oxidative phosphorylation deficiency
